# polycystic kidney disease 4

Organism: Rattus norvegicus
Source: Alliance of Genome Resources disease annotations
Evidence codes: IEA electronic annotation

A autosomal recessive polycystic kidney disease that has material basis in mutation in the PKD4 gene.

Associated genes (1):
- Pkhd1 (PKHD1 ciliary IPT domain containing fibrocystin/polyductin): implicated via orthology, IEA based on PKHD1 (Hsa), Pkhd1 (Mmu)

Identifier: DOID:0080212
Synonyms: infantile polycystic kidney disease, type 1; infantile polycystic kidney disease, type I; PKD4; PKHD1; polycystic kidney and hepatic disease 1; polycystic kidney and hepatic disease 1 (autosomal recessive)
Parent terms: is a autosomal recessive polycystic kidney disease
